GO term: endonuclease activity
Species: Schizosaccharomyces pombe
Database: Gene Ontology annotations
Description: Catalysis of the cleavage of ester linkages within nucleic acids by creating internal breaks.
Identifier: GO:0004519
Parent terms: is a nuclease activity
Child terms with annotated genes: DNA endonuclease activity (21); RNA endonuclease activity (42)
Aspect: molecular function
Evidence codes: IBA biological aspect of ancestor; IDA direct assay; IEA electronic annotation; ISM sequence model; ISO sequence orthology; ISS sequence or structural similarity

Genes annotated directly (6):
- uve1 (endonuclease Uve1): enables, IDA PMID:10801329; IDA PMID:8065916; IEA
- dis3 (3'-5' exoribonuclease subunit Dis3): enables, IBA
- cob1-I1: enables, ISO
- cue2 (SMR domain-containing protein): enables, ISO (part of nuclear-transcribed mRNA catabolic process, no-go decay); IBA
- SPOM_SPAC11H11.03C (Smr domain-containing protein): enables, ISS
- SPOM_SPAC824.03C (uncharacterized protein): enables, ISM

Genes annotated directly: enables, IEA (7):
- apn2 (DNA-(apurinic or apyrimidinic site) lyase APN2)
- cox1-I1b (LAGLIDADG endonuclease domain-containing protein)
- cox1-I2b (LAGLIDADG endonuclease domain-containing protein)
- las1 (rixosome complex/ Las1 complex endonuclease Las1)
- mre11 (Mre11 nuclease)
- rad13 (DNA repair nuclease Rad13)
- SPOM_SPAC1F12.06C (DNA repair endonuclease)

Further genes annotated to more specific terms (55):
rpp1, nth1, mlh1, rnh1, dbr1, lcl3, sen54, dna2, mrpl15, dcr1, pop4, pop7, rad55, rnh202, ysh1, mrpl3, pop8, ire1, pop23, fan1, ago1, trz2, rcl1, swt1, sen34,
tfx1, SPOM_SPBC9B6.11C, swi10, rpp21, rad16, sen2, pop5, pnu1, eme1, rpl701, rnh201, din1, rnh203, utp24, slx1, rpr2, pms1, pop100, exo1, rad2, nob1, trz1, snd1, rec12, mus81,
pac1, SPOM_SPAC12G12.16C, rmp1, rpp40, cce1
